Organism: Caenorhabditis elegans
Source: Gene Ontology annotations
Aspect: biological process
Evidence codes: IBA biological aspect of ancestor; IEA electronic annotation

Genes annotated directly (2):
- aars-1 (Alanine--tRNA ligase, mitochondrial): involved in, IEA; IBA
- aars-2 (Alanine--tRNA ligase, cytoplasmic): involved in, IEA; IBA

GO term: alanyl-tRNA aminoacylation
The process of coupling alanine to alanyl-tRNA, catalyzed by alanyl-tRNA synthetase. The alanyl-tRNA synthetase is a class-II synthetases. The activated amino acid is transferred to the 3'-OH group of an alanine accetping tRNA.
Identifier: GO:0006419
Parent terms: is a tRNA aminoacylation for protein translation
